Gene set: GOBP_REGULATION_OF_PROTEIN_O_LINKED_GLYCOSYLATION
Species: Mus musculus
Database: MSigDB 2026.2.Mm, GO biological process
Description: regulation of protein O-linked glycosylation
Exact source: GO:1904098

Members (7):
Pxylp1, Pomt1, Il15, Pomt2, Tcf7l2, Tm9sf2, Ctnnb1
